# WAY-326104

Organism: Homo sapiens
Source: Probes & Drugs

Targets (4):
- MAPT (microtubule associated protein tau): biochemical pActivity 4.6
- AMPC: biochemical pActivity 4.45
- HKDC1 (hexokinase domain containing 1): biochemical pActivity 4.97
- FTL (ferritin light chain): biochemical pActivity 4.65
